Compound: JNJ-78394355
Species: Homo sapiens
Database: Probes & Drugs

Targets (6):
- MCL1 (MCL1 apoptosis regulator, BCL2 family member): inhibitor; biochemical pActivity 10.91; cellular pActivity 7.92
- SLC6A3 (solute carrier family 6 member 3): biochemical pActivity 5.44
- OPRD1 (opioid receptor delta 1): biochemical pActivity 5.54
- SLC6A2 (solute carrier family 6 member 2): biochemical pActivity 5.55
- HTR1A (5-hydroxytryptamine receptor 1A): biochemical pActivity 5.78
- HTR5A (5-hydroxytryptamine receptor 5A): biochemical pActivity 5.61
